microRNA set: negative regulation of high voltage-gated calcium channel activity (GO:1901842)
Species: Homo sapiens
Database: miEAA, GO Annotations indirect mature

microRNAs (190):
hsa-let-7c-3p, hsa-let-7f-5p, hsa-miR-1-3p, hsa-miR-1193, hsa-miR-1207-5p, hsa-miR-1208, hsa-miR-122-5p, hsa-miR-122b-3p, hsa-miR-1237-5p, hsa-miR-1245b-5p, hsa-miR-1250-3p, hsa-miR-1253, hsa-miR-1266-5p, hsa-miR-1276, hsa-miR-129-5p, hsa-miR-1305, hsa-miR-1324, hsa-miR-142-3p, hsa-miR-142-5p, hsa-miR-143-3p, hsa-miR-1468-3p, hsa-miR-1827, hsa-miR-185-5p, hsa-miR-1909-3p, hsa-miR-1914-3p,
hsa-miR-1915-5p, hsa-miR-196a-5p, hsa-miR-196b-5p, hsa-miR-1972, hsa-miR-19a-3p, hsa-miR-19b-3p, hsa-miR-21-3p, hsa-miR-211-3p, hsa-miR-27b-3p, hsa-miR-29a-3p, hsa-miR-29b-3p, hsa-miR-29c-3p, hsa-miR-3123, hsa-miR-3142, hsa-miR-3148, hsa-miR-3163, hsa-miR-3184-5p, hsa-miR-3185, hsa-miR-320a-3p, hsa-miR-335-5p, hsa-miR-340-5p, hsa-miR-3616-3p, hsa-miR-3617-5p, hsa-miR-3622b-5p, hsa-miR-3659,
hsa-miR-3665, hsa-miR-3680-3p, hsa-miR-382-3p, hsa-miR-382-5p, hsa-miR-3925-5p, hsa-miR-3978, hsa-miR-423-5p, hsa-miR-4253, hsa-miR-4260, hsa-miR-4270, hsa-miR-4304, hsa-miR-4306, hsa-miR-4311, hsa-miR-432-3p, hsa-miR-4428, hsa-miR-4441, hsa-miR-4453, hsa-miR-4488, hsa-miR-450b-5p, hsa-miR-4514, hsa-miR-4518, hsa-miR-4538, hsa-miR-4639-5p, hsa-miR-4644, hsa-miR-4649-5p,
hsa-miR-4650-5p, hsa-miR-4659a-3p, hsa-miR-4659b-3p, hsa-miR-4662a-3p, hsa-miR-4668-5p, hsa-miR-4678, hsa-miR-4688, hsa-miR-4692, hsa-miR-4693-3p, hsa-miR-4696, hsa-miR-4697-5p, hsa-miR-4699-3p, hsa-miR-4709-3p, hsa-miR-4711-5p, hsa-miR-4729, hsa-miR-4733-3p, hsa-miR-4736, hsa-miR-4742-3p, hsa-miR-4760-3p, hsa-miR-4763-3p, hsa-miR-4770, hsa-miR-4773, hsa-miR-4777-5p, hsa-miR-4783-5p, hsa-miR-4802-3p,
hsa-miR-486-3p, hsa-miR-490-5p, hsa-miR-493-3p, hsa-miR-495-5p, hsa-miR-502-5p, hsa-miR-507, hsa-miR-510-5p, hsa-miR-511-3p, hsa-miR-5187-5p, hsa-miR-518d-5p, hsa-miR-518e-5p, hsa-miR-518f-5p, hsa-miR-5192, hsa-miR-5194, hsa-miR-5197-3p, hsa-miR-519a-5p, hsa-miR-519b-5p, hsa-miR-519c-5p, hsa-miR-520c-5p, hsa-miR-520g-5p, hsa-miR-522-5p, hsa-miR-523-5p, hsa-miR-526a-5p, hsa-miR-539-5p, hsa-miR-541-3p,
hsa-miR-548a-3p, hsa-miR-548ag, hsa-miR-548ai, hsa-miR-548aj-5p, hsa-miR-548ar-3p, hsa-miR-548aw, hsa-miR-548az-3p, hsa-miR-548ba, hsa-miR-548c-3p, hsa-miR-548e-3p, hsa-miR-548f-3p, hsa-miR-548f-5p, hsa-miR-548g-5p, hsa-miR-548x-5p, hsa-miR-557, hsa-miR-5582-3p, hsa-miR-5589-3p, hsa-miR-5590-3p, hsa-miR-564, hsa-miR-5682, hsa-miR-5696, hsa-miR-570-3p, hsa-miR-570-5p, hsa-miR-5700, hsa-miR-579-3p,
hsa-miR-583, hsa-miR-585-5p, hsa-miR-586, hsa-miR-589-3p, hsa-miR-595, hsa-miR-6077, hsa-miR-6079, hsa-miR-6088, hsa-miR-6124, hsa-miR-625-5p, hsa-miR-641, hsa-miR-648, hsa-miR-654-5p, hsa-miR-664a-3p, hsa-miR-664b-3p, hsa-miR-6721-5p, hsa-miR-6722-3p, hsa-miR-6728-5p, hsa-miR-6729-5p, hsa-miR-6734-5p, hsa-miR-6738-5p, hsa-miR-6743-5p, hsa-miR-6754-5p, hsa-miR-6760-3p, hsa-miR-6795-5p,
hsa-miR-6808-5p, hsa-miR-6841-3p, hsa-miR-6846-5p, hsa-miR-6848-5p, hsa-miR-6862-5p, hsa-miR-6867-5p, hsa-miR-6871-3p, hsa-miR-6873-5p, hsa-miR-6882-5p, hsa-miR-6887-5p, hsa-miR-6893-5p, hsa-miR-7-5p, hsa-miR-7112-3p, hsa-miR-940, hsa-miR-9500
